GADD45A-19796622
Mus musculus, Enrichr library ESCAPE

Study: PMID:19796622
Set type: gene sets from embryonic stem cell studies: binding targets, perturbation responses, interactions and screen hits
Resource: http://www.maayanlab.net/ESCAPE/

Up-regulated or higher (837):
Pdgfc Wdr20rt Rhd C77614 Akr1c18 Tshb D730045B01Rik DBPHT1 Erg Golt1a Serpinb9e Slc5a4b LOC676330 Sis Defa-rs10 Cabp4 Glod5 5033430I15Rik Scg5 Il1r2 Aqp3 Setx Zfp296 Cxcl10 Wfdc15a
Myot C8a Acox2 Hus1b Ggt5 Pramel12 Vgll3 Zfp951 Srgn Akap14 Tnfrsf17 Ssmem1 Tcstv6a Frmd4a Myh4 Nherf4 Or4q3 Cpeb2 D130007H15RIK Btla V1RA3 Casp12 1700063H04Rik Areg Mir142hg
Eif2c5l Gpr137b-ps Gm5622 H2bc8 4933408N05Rik Calcoco2 Lcat Cryba2 Defa-rs2 Wdfy3 Ly6k 5033426E14Rik Rpl39l Alk Rarres1 Kctd8 Pramel6 Dusp8 Zfp473 Hepacam H3c13 Slc27a2 Catip Pdilt Sfmbt2
6720468P15Rik Ca2 1700013G24Rik Loxl4 Cryge Serpinb8 Pramel7 Cpeb4 Pvalb H60a Fam110d Gna15 E030011O05Rik Tspan32 Xlr Sgms2 Tead4 Xlr4b Cyp4f14 9030625G05Rik Sox30 Clvs2 Pcdhb20 Slc25a40 Gm9725
Hbb-bh1 Defa4 Klb AY358078 Or4g16 Arl4aos Dppa3 Tktl2 Adh1 Asb17os Tafa1 Serpinb6d A230055J12RIK Aadacl2 Rit2 Tmprss12 Ren2 Creb5 Cspg5 Apom D630039A03Rik Fstl5 Saa2 Ptprb Tdpoz8
Mroh4 Gm4567 Npm2 Fgfbp1 Upk3b Prss35 Mtag2 Gm11545 Taar7f Ct55 Slc11a1 Col17a1 Hal BC061212 Inpp5d Plet1 C130073F10Rik Krtap6-5 Nlrp14 Adipoq Psma8 Rhox2b Acp7 Frk Scn3a
St8sia2 Samt4 Zc3h12a Or4d6 Gm6480 Airim Sh3tc2 Dmkn Tnfaip6 Zmiz1os1 Bst1 Sh2d4a Magec2 Itgb6 Tm9sf5 Ak7 Tac2 EG666699 Cubn Gm7247 Ppp1r9b Pdha2 Nlrp4f Plaur Rassf9
2310030A07Rik Fst Mttp Gm2093 Eif1ad15 Psapl1 Adh7 Pgm5 Nap1l2 Eppk1 Spint5 Txlnb 4932412D23Rik Snora62 Or6p1 LOC631151 Hmcn2 Sh3pxd2a 2310043M15Rik Nxf3 Dram1 Uba7 Bmper Pramel3c 1700024G13Rik
Abo Semp2l1 9130230L23Rik Arhgef38 Dcstamp Slc6a11 Klra7 2210406O10Rik Samd9l D830050J10Rik Ptpn11 Ftcd Tspan2os Vmn1r46 Gm1322 BC025446 Lilrb4a Defb30 Zscan5b Nxf2 Tmem45b Ccdc169 Kpna7 Ptpre Sgo2b
Zbbx Slx Cilp Hrct1 Trav7d-6 Tns4 Xlr4c Ceacam20 Tfec BC049807 Sp140l2 Cdc42ep1 Plekhh1 Baalc 1110002O04Rik Or2t45 Foxd1 Tbc1d23 1700019A02Rik Myof Insc Taf7l Gata6 Gm9124 Ube2q2l
2410152P15Rik Ldlrad4 Serpinb9g 4932431L22Rik Ccdc150 Cox8c Elapor1 4930509E16Rik Krt23 1700013H16Rik Gjb3 4930591A17Rik Mc2r Pinlyp Slc35f4 Kbtbd6 Ark2n Slc18b1 Crabp2 Myo18b Fam169b Nostrin D13Ertd42e Card11 Htr1f
Mfsd2b Mmd2 Slc5a7 Gast Gm13032 Gtsf1 Avpr1a 5430427N15Rik Slc66a2 Tex19.2 Nf2 Socs7 A830039N20Rik Spp1 Platr26 Nr5a2 H2bw2 C130036L24Rik Egfl6 Kctd11 Igkv4-69 Ccdc180 Pramel39-ps 4933440M02Rik Dusp10
Agxt Pecam1 Apol6 Sox17 Sox6 Cabs1 Pla2g10os Mme Aoah Krt6a Hesx1 St6galnac5 1700016D02Rik Adgrf5 Slc6a1 Gstt4 6330409D20Rik Slc25a21 Ctxnd2 Rgs5 Dlx1 4930550C14Rik Rcsd1 Ribc2 Hormad1
Gjb5 Tdpoz4 RBMY1A1 Ptgs2 6330444E15Rik Ube2b Ankrd45 Krt34 Thoc5 4930486L24Rik Oas1b Trim38 Adgrl3 Tbx3 Elf4 Krt14 Wdfy4 Gm4856 E130202H07Rik Cdh17 Cped1 W77162 Shisa2 Tmprss11c 4930513N10Rik
Platr7 Rhox4c Crygf Dapl1 F420015M19Rik Defa29 C1ql2 Neb Il2rb Sycp1 Aire Or52e2 D730045A05Rik Xlr3c Col26a1 Asprv1 9330159F19Rik Nol4 Cst13 Igf2bp2 Wdr95 Rapgef4 Tuba4a Scnn1g Htra1
Cacna1a 2810455O05Rik Serpinb9b Epha4 Nxt2 Gli1 4930592C13Rik Nrk Pof1b Uba1y 1700110K17Rik Gsta3 Npc1l1 Ctrc Erbb3 Pla2g7 Ube2l6 Zp3 Ermn Slc22a28 Slc5a1 E030013I19Rik Clstn3 Myo1g Kansl1l
Tnfaip8l2 Crhr2 1700097N02Rik Fut2 Gm7696 Ank1 Adam25 E230006M18Rik Maml2 Cps1 Serpinb6c Oas1g Ldhal6b Erv3 Tmprss6 B230303O12Rik Itga8 Lingo1 8430430B14Rik 1700049E17Rik1 Tdpoz5 Cldn4 Aadac Ctss 2310003L06Rik
Airn 4932416J16Rik Hnmt Utp14b Gng13 Pag1 Fezf1 Col9a3 Pzp2 Tpbgl Prss51 Sh2d3c Zfp819 Ctsm Ndufb11b Ffar4 Cd55b A730089K16Rik G730013B05Rik H1f3 Gfpt2 Taf7l2 Tcim Klk5 Chrna1
Ereg Qpct Adamtsl5 Fthl17e Nckap5 Afp Dkkl1 Lxn Gata3un Fndc1 Aass Slco1b2 Teddm3 2500004C02Rik Or5b124 Nsun3 Amn Ubtfl1 Fthl17f Gip Tcp11x2 Yipf7 1700108F19Rik B630019K06Rik Atf7ip2
Dyrk4 Cds2 Abcb1a 1700028K03Rik 1700007H22Rik Plb1 Or12e7 Msh4 Mir503hg Krt79 2610300M13Rik Csf3r Tnfrsf22 Grm5 Aldh1a3 Afap1l2 Calml4 Napsa Cysltr2 Stmn4 Gria3 1700126G02Rik Rnf223 Gad1 Hs3st1
AU018091 CLCA4 Pla2g12b Foxb2 Gsg1 Adh4 AU015836 Pla2g2e Isoc2b Mall Iqcf5 Gpat3 Sult2a2 Slc22a30 Gsta1 Dkk1 Cfap91 Epx Akr1c21 4930453H23Rik Nsg2 Padi6 Igkv4-55 4833419E13Rik G430049J08Rik
Nek5 Sult6b1 Gm5891 Cox7b2 Toporsl Defa23 Myl10 Mlana Apobec2 Rhox13 Ccr6 1810063I02Rik Nlrp1c-ps LOC380994 Plekhs1 Lrrc63 Cyp2s1 Ptpn20 Foxa2 Trim23 Cfap43 1700027A07Rik Itln1 Or4c10b Tmsb15a
Zfp750 Tslrn1 Kdm4c Dnajc21 Trim67 Vmn1r239-ps Specc1 Defa3 Obox6 Ldb2 Dsc1 H4c11 Phf11c Cops3 A830092I05Rik Pcolce2 Gm13016 Lrmda Zfp68 Hoxc11 Nt5e 4931430N09Rik 1700022F17Rik 4930465M20Rik Lhx9
Defa24 Defb42 Dpf3 Adgrb3 Mgat4c Igkv4-90 Defa6 BC016579 Adgrd1 Ceacam10 Gm6999 Kif13b Boll F9 Bcl2l15 Atp1a4 Sox7 Klf2 Pabpn1l Tmt1b Nlrc4 Gramd1b Tcl1 Dusp16 Lctl
Defa17 Aspa Pamr1 Itpk1 Dlx1as Flg2 Neat1 Wdr64 Prss46 BC020535 Ankrd66 Lmx1a Pgk2 LOC105246914 C1qtnf9 Serpinb1b Gm20558 Kctd1 Clca1 Akr1c13 Rpl10l Calca Usp26 Xlr3a Nppb
Icosl Kcng3 Sycp1-ps1 Lrrk2 Cfap100 Osm Tsx Slc27a6 Cd96 Pde7b Tgm3 Csta2 Vmn1r33 Clcnkb Coch EG633089 Lgals7 Xlr4a Xirp2 Slc16a5 Kng1 Plac1 Cyct Tex101 9430047G12Rik
Mtnr1b Atp13a4 Lim2 A530040E14Rik Pnpla3 H1f2 Arhgap30 Tmc5 Il1rl2 Gzmd Ocm Xist 4933405E24Rik Krt16 Flacc1 Cypt12 Trpm6 2310069B03Rik Ifi211 Ptprj Krt42 6030443J06Rik Mylpf Or5w17 Sly
Vpreb1a Ccne2 2310065F04Rik Amz1 Csta1 Igkv3-9 Gcnt3 Hhip Kdm3a Slc5a4a Cd68 Cdx4 B230323A14Rik Or8b37 S100a3 Dner Fgf20 Tmtc1 Or2o1 Slc35g2 Myl4 Rhox4g Plekhn1 Nectin4 Zim2
Klra12 Cyp4a30b Nr4a3 1700030E10Rik A930001A20Rik Mt4 1700112J05Rik Fhit Hoatz Slc38a4 B020011L13Rik Slc37a1 Crxos Vmn1r67 Klf8 Aqp8 Anxa10 Duox1 Ppp1r42 Asgr2 LOC625360 Wnt7a Clmp Nlrp4c Fxyd4
Cfap251 Nos1ap Cpne9 Arg2 Fancd2os Cdrt4 1700111E14Rik Or8k35 Lif Pla2g4e Uts2 Gm9949 Ano2 Pramel13 Pou3f2 Krtap4-13 Lmo7 Cd37 Ctla2b Ildr1 Tuba3b Defa1 Gjb4 Tpk1 Tmprss5
Myl2 Slc1a1 Lama3 Rhox4d Lat2 Prima1 Adgrg6 Gpr20 6030442E23Rik Aox3 Or14a260 LOC432488 Tmlhe Rnf222 Osbpl10 Tspan8 Ms4a6d Tsga8 Sh2d1a Reg1 Irak4 Cd80 BC052688 A130038J17Rik Robo3
Scnn1b Slc51a Stfa1 Il7r Kcnrg Icam2 S100a6 Vmn1r53 Cfap144 Pdgfa Hkdc1 Grid2 Lrrc34 Rsph6a Lrrc15 Mypn Nlrp4e Tex55 Hmx2 Gpx6 Chil3 Slc9a2 C81282 Ceacam19 Rmdn2
Cyp2c40 Batf2 Igll1 Arhgap42 Nccrp1 Casp14 Esp6 Ptgs1 Slc38a3 Ube2u Grip2 Pbp2 Hivep2 Scgb3a1 Igsf23 Ttpa Dmrtc1c1 Art4 Lgals3 Tmem178b Magea9 Cntn6 2310030G06Rik Krt17 Cyp2a4
1700008H02Rik Piwil2 Rtl5 Il25 Gm9927 Muc4 Oas1d Oas1a H2ac19 BC032203 Gm6117 Ankrd33b

Down-regulated or lower (563):
Paqr6 Slc2a6 BC068157 Mybl2 Ppp1r3b Raet1d Mapre3 1700045I19RIK Gbp2b Cfap299 Lrrc3b Plcd1 4930556J24Rik Peli2 Armc9 Ifi47 Ecrg4 Celf6 Mfhas1 2810403D21Rik Rasd1 Cfap221 Tmem121 Plcxd3 C1qtnf5
B130020M22RIK Sostdc1 Adam11 Disp2 Nfkbie Hdc Tmem51 Casr Barx1 2610028H24Rik 2610027K06Rik Rnf39 C87161 4930599N23Rik Zic5 Susd4 Nfkbid AU035318 Ppm1e Cd1d2 Atoh7 Frmd7 Scrg1 Cxcl11 Irs4
Olig1 Bahcc1 Ccnjl Cdkn2a Coro2a Per2 Fras1 Pde4d Gm4793 Myo15a Meis1 Zfp523 Pcdha4 Tbc1d4 Map2k6 Plcb1 Jakmip1 D130079A08Rik Slitrk4 Epha7 Mysm1 Hoxa5 B930049P21Rik Fjx1 Rab39a
4833414E09Rik Matn3 Arhgef9 Zfp641 AI894139 Ccdc85a A930006K02Rik Prdm11 Acoxl LOC545904 Rtp4 Brd8dc Sertm1 4930452L12Rik Itgb3bp Slc22a21 Trmt9b Arhgef28 Lag3 Arhgap25 C79122 Cdca7l Irgm1 Dpp6 Frmd4b
2310079G19Rik Vmn2r30 Cyp4f41-ps Grin2d Iqcc Samd5 Zbtb46 En1 Tmem178 Irf1 Slc35f1 Hdac11 Gm5820 Ldhb Pygb Copg2 Mgst1 Vmn2r57 Cckbr Necab3 Vmn2r123 Slc7a10 Mcoln3 5930430L01Rik Adap2
Srl Igsf1 Zfp521 Fbxo11 Arhgef10 Dlx6os1 Tmeff2 Zfp865 BC017612 Isl1 Ift122 Bcl11a Cables1 Trim36 Hs6st3 Tlx1 Zdhhc14 A430042E23Rik Bcl11b Chst5 Ccnd1 Fam13a Hsd17b2 Oas1h Fbxw16
BC061237 BC030343 Acot2 Haus6 Dleu7 Pou3f3 Slc22a4 Kcnt1 Atp4a Strn Ryr3 Col25a1 Egr4 Gucy1b1 Nxn Hes6 Eif4e3 EG665871 Pirt Sel1l3 Ptchd1 Adamts15 Ifna13 A630001O12Rik Arl6ip5
Cdkn1b Dchs1 Cfap410 C81436 Gpm6a Rin2 Uggt2 Apob Tex16 Rln3 Cdx2 Ccl9 Bmf Slc49a3 Gm38416 Ddn Hsd17b6 Fbxl21 C230037E05RIK Cyfip2 Tex18 3100002H09Rik Pla2g3 2210039B01Rik C78205
Ighv6-7 Dio1 Brip1 Nfatc1 Lrrc20 Irf8 Cyp2b9 Ccdc68 Pycard Nxph3 Greb1 Fam170b Svet1 Armh4 Sox4 Akap5 4931414P19Rik Hk1 Kcnmb4 Ppara Smim48 Psme2 9330159M07Rik AI317395 Ppm1l
Anapc2 Ptpru Lrrc31 Zcchc18 Dock7 2610528J11Rik Ccer1 Edn2 Ntm Or10aa1 Stox2 Gbp6 Igf2bp1 Rtn1 Adcyap1r1 F730043M19Rik Nt5dc2 ODZ3 Otx2os1 Cyp2u1 Prkch Hoga1 LOC639968 Sfxn5 Mrps24
5430402P08Rik Gm7244 Isoc2a Tcp10a 4930563F08Rik Gatd3a BC005764 B4galt4 Svop Vwa5a Pbx2 C130098C10Rik Pramel52-ps Or4m1 Cux2 Susd1 Trim72 Moxd1 Acss1 Tatdn2 Hsd17b3 Gal3st4 Or2y1g Stk32c Stk32a
Kat6a BC030499 Apba2 Gpr84 Kcnk4 Ctcflos E230012P03 Man1c1 Adamts19 Raver2 A630012P03Rik Zswim5 Iigp1 Aldh1b1 Stbd1 D8Ertd294e Efhd1 Sorl1 Armcx6 Mucl3 H2-T10 BC046404 Sphkap Raly Or4p8
Hid1 Ankrd42 A2m Chtf8 Ssty2 Crispld1 Cnn2 Trib2 Nfix Mlc1 Klhdc1 Trpa1 Kcna6 Cyp27a1 Igfbpl1 Cldn5 Dipk1b Galnt9 Ackr4 Cyp39a1 Ptn Calhm6 B3gnt4 Fabp4 Homer1
Nhs Anp32-ps Cdh9 Gbp2 4930579K19Rik Mideas Galr2 Mpst Itih5 2900041M22Rik Ikzf1 Rnf207 Tsc22d3 Cpxm2 Prph2 A730061H03Rik Pdzph1 Celf5 Zfp583 2410124H12Rik Ccdc39 Ahrr Smyd1 Oprk1 Plekhg4
Cdc26 Ppp1r26 Trim62 Tgtp1 Oas1c Rab19 Cyp2j9 Cnot11 Psmb10 Adss1 LOC676870 Ep300 Hspa12a Gadd45g Retreg3 Arvcf Pip5kl1 Myo6 Treml2 Prss39 Zbtb38 Wdr93 Tmem74 Ephx4 Angptl3
Dnah9 Khdc1c Ntrk2 Gamt Timp4 Esm1 3110004A20Rik Qrich2 Calcrl Wdr86 5031410I06Rik Cbln1 Gabrp 4933407I18Rik Macrod2 Flt4 Fam184b Bag2 Krt84 C1qtnf2 Or7a41 Tnfaip8 Emid1 C330026H20Rik Defb13
Paqr8 Lexis1 Gm5409 A230045G11Rik Atxn7l1 Prr33 Psmb8 Fabp7 Adamtsl1 Onecut1 Usp46 D430019H16Rik Tesmin Hoxb8 Dpysl3 Krtap3-2 Klhdc7a Tas2r116 C530030P08Rik Cdk20 Gm7932 Or5p51 A130015J22Rik Eomes Pik3r1
Cadm1 Huwe1 Gbp3 Cbx8 Pbx1 Drc1 Mef2c Prpf19 Idh2 Tbx4 Hadh Cap2 Glb1l2 Nr2f1 Nalcn Kcnh1 Pnck Pigt Ablim1 C87499 Zfp609 Kcna1 Hhat Rfx8 Slc15a2
Thbd Sfrp2 Adhfe1 Shd Il15 EG628561 Gm12866 Vmn2r43 Espn Vash1 1810007D17Rik Ehbp1 Zfp747l1 Ablim3 Rhpn1 Crtc1 6430571L13Rik Amer2 Rnf122 Hspa12b Megf11 Psap Trp73 Lmcd1 Gabrr3
Gnaz 4931422A03Rik H1f5 Il7 Rpl10a Ssty1 Ak5 Eml1 Tmem100 Trim14 A530065N20Rik Npm3 Or11m3 Dscam Psmb9 Bltp1 Ak3 Decr1 Gipc2 Aqp11 Khk Wfikkn2 Ifld5 Fbxo31 Clxn
Ppp2r2b 4930429E23Rik Adam22 Hoxb13 Fam53b Or7e165 D430040D24Rik Nkx3-1 Nceh1 Cdk5r2 4930428D20Rik Ccdc198 Gm807 Myb Clybl Snx29 Icmt Rassf5 Matk Mogat2 Ppp1r3c Dhrs7 Adgrv1 Afmid Wipf1
Wdr17 Magi3 Arhgap18 Mir670hg Vdac1 Trpc3 Fads1 Scg3 2610307P16Rik Cracr2b Mnx1 Dmrt1 Stfa2l1 Tmt1a Dkk3 Taf15 Suv39h1 Or8g34 Gm10760 Lrrn1 Drc2 Macf1 Sorbs2 Gm266 Rgs2
Kcnc1 Mertk Kcnj9 Cxcl12 D18Ertd613e Letm2 Ifit1 Gdpd2 Atp6v0a4 Otx1 Creg2 Aopep Cracd
